# PMC6592166-thnov09p4141s4.xlsx-LC507 Down 415 sigGenes log2TE-geneSymbol

Organism: Homo sapiens
Source: Enrichr library Rummagene signatures
Set type: gene sets mined from supplementary tables of open-access papers
Resource: https://rummagene.com/

Labelled down (429):
SLC39A8, AKAP11, ACO1, UFL1, AASS, ACOX3, DSP, PICALM, KLHL24, NIPBL, MBTD1, TAX1BP1, RMDN1, PIGK, MMRN1, COQ10B, UTP15, SP3, RAB11A, DHX36, HPS5, LAP3, NLN, COX7A2P2, LIG4,
PSMD12, HIPK3, FCHO2, CRYZ, TRIM23, REV3L, SHLD2, SUB1, ECM2, ZBTB33, ARL6IP1, BIRC6, ELL2, NADK2, IDH1, SESTD1, TXNDC9, AGL, PPP2CA, RAB18, SLC25A13, AASDHPPT, PNPLA8, TRIP12, GATM,
GLUD1, NNT, ZFYVE16, CPB2, MYO1B, SLC16A7, UCHL5, RBM27, IPO7, TSNAX, MPDZ, MBL2, TOP2B, SC5D, NAA15, LIFR, UGT2B7, DNAJB9, EPRS1, IMPACT, KLF3, NUDT12, UGT2B17, ATRX, PLS3,
TAF9B, SPRED1, CENPF, FMR1, SYNE2, ZNF644, RAD21, HSDL2, STRN, COX7B, YTHDF3, ITGA1, PARP4, SMARCA1, GSTA2, FEM1C, DMXL1, VIRMA, SLCO1B1, EPHA3, KIT, MED13, BDP1, SPART, ZNF639,
SKIC3, EPM2AIP1, MRPS33, LMAN1, ACSL5, WDFY1, ENPP4, GPR34, OSBPL8, ACAT1, IBTK, ABCB4, ETFA, MICU2, CAND1, AGPS, MSH6, G3BP2, CNKSR2, MYO6, PON1, FAT4, HNRNPH2, EXO1, PAIP2,
GNB4, WAPL, RNF6, DHX32, AKR1C2, PPP1CB, ZBTB6, CTR9, MMAA, NAT2, C5, FASTKD2, ITCH, CLIC4, ETF1, SLC5A3, MAP3K2, UGT2B10, ATP13A3, MAT2B, ABCB1, RANBP2, ARID4A, OPA1, APC,
RPA3, ZNF148, TMEM14A, UBXN4, CMTR2, CYP2C18, FOXN2, ATP5MK, SUZ12, GPN3, CALD1, ANGPTL3, DYNC1I2, BCHE, USP9X, LRRK2, ABCD3, GSTA5, SEC24A, PRKAR1A, MRPS35, KBTBD2, PGAP1, USO1, HSPA13,
CXADR, LYPLAL1, SETX, LY96, WDR35, CFHR1, AKR1C3, SCOC, ITPRID2, LMBRD1, UAP1, GCLM, GIMAP4, NDUFB6, NCOA4, UGT2B15, TXNRD1, RIF1, IFNGR1, HOOK1, GLUD2, COX7A2, CFHR2, LYZ, DPYD,
YES1, LAMP2, PRDX3, GBE1, NDUFC2-KCTD14, SLC40A1, NSMCE4A, PARP14, POLR1F, DNAJA1, LUM, UGDH, PHF3, FTH1, RPS6KA3, VCPIP1, RDX, SF3B6, TFPI, SLC38A4, TAOK1, ASPN, SMAD5, ETFDH, ZC3H11A,
BRIX1, UGP2, ARL5B, ANKRD28, FRK, DIS3, SEC23A, CEP350, ATP6V1A, OXSM, UQCRB, AKR1C1, ADH1A, ECI2, SEC62, IFIH1, SELENOF, HMGCS1, NDUFC2, ARHGEF12, ZNF638, DDI2, HSD17B12, WASHC4, CISD1,
SLC41A2, NRIP1, CALCRL, BTBD7, ANKRD50, ARF4, TASOR2, PPP4R2, COPB1, EEA1, CETN3, LTBP1, TRMT1L, UGT2B4, PTPN12, RHOT1, MSANTD4, LIPA, PIK3C2A, UBA6, ANKRD26, DPYSL2, CBFB, ABCA8, RGS1,
CPNE3, LEPR, STX12, EFR3A, CYP2C19, PLOD2, AZI2, AKR1C4, NR1D2, PCNA, SKIL, UGT2B28, SIPA1L1, LMBRD2, CROT, KLHL8, CNN3, GSTA1, AP1AR, CAMSAP2, GOLT1B, IL6ST, SLCO1B3, TBCEL, SRP9,
HSD17B6, ADSS2, SLC7A11, PANK3, NUCB2, STAT1, ADGRA3, STEAP4, CFL2, SAR1B, MAOA, RABEP1, WDR43, COPB2, RB1, PRNP, HOOK3, POT1, NUDCD2, F13B, SLCO1B7, ORC5, UHMK1, MDH1, OXR1,
ZZZ3, MBNL3, DAAM2, MSMO1, FAM169A, HSD17B4, RASSF8, PDGFD, PANK1, NTN4, SDHAF3, SERINC1, UGT2B11, CREBRF, GPX8, YIPF5, EIF4A2, EIF2A, ESD, NCKAP1, SMC6, RNASE4, RAB2A, IDO1, PSME4,
ROCK2, TRAM1, ANKIB1, KIF21A, ERBIN, CSDE1, ACADM, AP3S1, MTM1, ACSS3, CDC27, GIMAP8, STK26, CENPQ, EFNB2, RGS5, OSBPL11, ADH1B, CSE1L, MTTP, SEMA5A, LPL, AJUBA, LRRC40, CPNE8,
KPNA1, HYCC1, SLC4A4, KPNA3, TDO2, GOPC, DLD, ARHGAP29, VPS54, MOB1A, SLC26A2, ZC3H11B, KMT2C, RB1CC1, SCP2, TPM1, SEL1L3, CYP2C9, SNX10, LRPPRC, STRAP, CBX5, TRAPPC13, LIN7C, HECTD1,
ZBTB38, ADH1C, RGN, BNIP2, GSTA3, NAT1, LIN9, ABCB11, MBNL2, CTSS, BAAT, UEVLD, ITGAV, NAV2, CALM2, MORF4L2, PIK3CA, IQGAP2, SOCS6, RARB, ATP11C, DENND4C, SEPTIN11, ASPM, FMO4,
HMGCR, ASCC3, ERI1, WSB2

Study: PMC6592166
